# ZNF202

Organism: Homo sapiens
Source: miEAA, miRTarBase mature

microRNAs (22):
- hsa-miR-526b-3p
- hsa-miR-629-3p
- hsa-miR-519d-3p
- hsa-miR-20b-5p
- hsa-miR-651-3p
- hsa-miR-93-5p
- hsa-miR-106b-5p
- hsa-miR-4279
- hsa-miR-519b-3p
- hsa-miR-519c-3p
- hsa-miR-106a-5p
- hsa-miR-519a-3p
- hsa-miR-17-5p
- hsa-miR-20a-5p
- hsa-miR-4310
- hsa-miR-15b-3p
- hsa-miR-5011-3p
- hsa-miR-98-5p
- hsa-miR-1324
- hsa-miR-7157-5p
- hsa-miR-484
- hsa-miR-130b-3p
